Organism: Homo sapiens
Source: Rat Genome Database disease ontology annotations
Evidence codes: EXP inferred from experiment; IAGP association of genotype and phenotype; ISS sequence or structural similarity

Genes annotated directly (2):
- DSP-AS1 (DSP antisense RNA 1): IAGP from ClinVar PMID:25741868
- DSP (desmoplakin): EXP from CTD PMID:21193976; IAGP from ClinVar; IAGP from OMIM; 43 more

Disease: Carvajal syndrome
A Naxos disease that is characterized by dilated cardiomyopathy, woolly hair, and keratoderma that has material basis in homozygous mutation in the desmoplakin gene on chromosome 6p24.
Identifier: DOID:0090128
Synonyms: ARRHYTHMOGENIC CARDIOMYOPATHY WITH WOOLY HAIR AND KERATODERMA; DCWHK; dilated cardiomyopathy with woolly hair and keratoderma; dilated cardiomyopathy, woolly hair, keratoderma; Epidermolytic palmoplantar keratoderma, woolly hair, and dilated cardiomyopathy; palmoplantar keratoderma with left ventricular cardiomyopathy and woolly hair
Parent terms: is a palmoplantar keratoderma and woolly hair; is a Naxos disease; is a dilated cardiomyopathy; is a syndrome
Child terms with annotated genes: Dilated Cardiomyopathy with Woolly Hair, Keratoderma, and Tooth Agenesis (1)
